Cell type: Spinal motor, Brain
Species: Mus musculus
Database: singleCellBase
Papers: Proneural factors Ascl1 and Neurog2 contribute to neuronal subtype identities by establishing distinct chromatin landscapes
Tissue: Brain

Markers, PMID 31086315 (2):
Olig2, Slc18a3
